Organism: Mus musculus
Source: Gene Ontology annotations
Aspect: biological process
Evidence codes: IEA electronic annotation; ISO sequence orthology

Genes annotated directly (6):
- Chrna2 (cholinergic receptor nicotinic alpha 2 subunit): involved in, ISO; IEA
- Crh (corticotropin releasing hormone): involved in, ISO; IEA
- Dbn1 (drebrin 1): involved in, ISO
- Drd4 (dopamine receptor D4): involved in, ISO
- Pnoc (prepronociceptin): involved in, ISO; IEA
- Sv2a (synaptic vesicle glycoprotein 2a): involved in, ISO

Further genes annotated to more specific terms (11):
Abat Elovl4 Grin2a Grin2b Igsf9b Nlgn2 Nlgn3 Ntsr1 Rims1 Rims2 Unc13b

GO term: modulation of inhibitory postsynaptic potential
Any process that modulates the frequency, rate or extent of inhibitory postsynaptic potential (IPSP). IPSP is a temporary decrease in postsynaptic membrane potential due to the flow of negatively charged ions into the postsynaptic cell. The flow of ions that causes an IPSP is an inhibitory postsynaptic current (IPSC) and makes it more difficult for the neuron to fire an action potential.
Identifier: GO:0098828
Synonyms: regulation of inhibitory postsynaptic potential
Parent terms: is a regulation of signal transduction; is a regulation of nervous system process; is a regulation of membrane potential
Regulates: regulates inhibitory postsynaptic potential
Child terms with annotated genes: positive regulation of inhibitory postsynaptic potential (11)
